# TCF24 (transcription factor 24)

Organism: Homo sapiens
Source: ChEA3 tissue library, osteoblast
Content: genes co-expressed with the factor in samples of this tissue

Co-expressed genes (300):
RP11-81M19.3, PIGFP2, SAMD7, CTD-2026D20.3, H1-1, ST18, STKLD1, RP11-106D4.3, H1-3, KRT18P50, KLRC3, H3C8, GIMAP2, AF013593.1, SLC16A1P1, ZAR1, KRT222, OLFM3, RP1-296G17.3, CTD-3236F5.1, TMPRSS7, RGS6, TRIM43B, RP11-597D13.7, MLIP,
RP11-210H10__A.1, RP1-181J22.1, KNG1, DHRS4L1, RP13-726E6.2, GOLM2P1, LCN15, RP11-218F4.2, CTB-70D19.1, GSTA9P, MYT1, CTD-2014B16.1, TCEAL5, AC073135.3, RP11-580P21.1, ANAPC10, SATL1, PDE6C, STPG4, RP1-249H1.3, SPAG16, OTOL1, DHDH, RPL23AP36, AC004022.8,
C8orf44, AC009506.2, TOPAZ1, PHOX2A, VENTXP5, NPM1P11, APOC3, OR4F15, RNF19BPY, RPS2P46, MEIG1, SUMO2P17, FEZF2, LHX3, RP11-156P1.2, RP11-432M8.9, RP11-641C17.4, CLK3P2, RP11-358D17.1, CTD-2290P7.1, CTD-2037K23.1, LGALS7, CFAP299, PRAP1, RP11-1016B18.1,
REM2, TRAJ16, RP11-496B10.1, TRPM5, IGHV1-3, IL23R, ZNF965P, OTOS, RPS23P6, RP11-603J24.7, RP11-83J16.1, OR51A8P, MTCO3P20, TMPRSS11E, TRAJ42, OSBPL9P4, SSX2, AC009480.4, GUCA2B, RP11-158I3.1, AC138623.1, AF228730.5, BCRP6, DHFRP2, DUXAP3,
KRT18P43, RP11-399L7.3, RP11-463J7.3, RP11-507F16.1, RPSAP65, TRAPPC2P7, TRBV7-7, AC009892.2, AC079907.1, RBMY1F, RP11-104D21.2, RP11-10F11.3, RP11-191L9.5, RP11-393B14.2, RP11-488I4.2, RP11-812E19.13, ELOCP12, ELOCP6, VN1R65P, CTB-49A3.1, FLT1P1, HMGN2P22, LOC401913, MED13P1, MTND1P17,
OR4A21P, RHAG, RP11-12N13.2, RP11-368M16.8, RP11-424I3.1, RPL12P5, SOX14, RP11-630H24.3, GOLGA5P1, RP11-515C16.1, UGT2B28, RP11-10G12.1, CYP4F44P, H4C15, CTD-2651C21.3, MARK2P5, RPL7P61, UBE2WP1, ADAM2, FRG2IP, OR4C7P, RP11-3K16.1, RP11-639F1.2, HMX2, AC009541.1,
TEX13D, OR7A15P, RAB28P1, RP11-98P2.1, RP11-476I15.6, MTCYBP29, HNRNPH1P2, HNRNPA1P35, MTCO2P31, DEFB4B, RP11-247I13.6, CTD-2396E7.7, LL22NC03-88E1.17, OR4A5, RP11-427E4.1, FAM30B, AKR1C6P, HBQ1, IGLV6-57, RP11-263C16.2, RBMY1J, RP11-108M9.5, GSG1L2, PRSS29P, OR5M13P,
CRYBA1, OR6C64P, RP1-101K10.4, RP11-134L4.2, LRRC26, RP11-229C3.4, AC010412.1, AC022405.1, CETN1, TEX47, RP11-404F10.5, RP11-759A9.2, BCL9P1, RP11-321E2.8, RP11-321E2.9, INSM2, OR4C48P, TNNC2, GU182352.1, KRT71, SLC17A4, RAB44, TUBB8P4, RPL24P7, RP11-107P7.6,
IGHD, SIGLEC22P, PKP4P1, OR7E145P, RPL7P28, RPSAP14, AC073476.1, RPL7AP64, POTEM, GDPD4, C1orf185, AC006326.3, KRT18P27, BORCS7-ASMT, RP11-734J24.1, DNAI7, RPA2P2, RP11-452G18.2, ADGRE1, KRT126P, AC055733.1, CLDN10, WNT4, AC138517.5, ZNF648,
OR1E3, RP11-693I21.1, RPL19P18, AC006335.11, U82671.8, LCE1E, RP5-1128N12.2, RP11-270C12.3, C7orf33, RBP7, DEFB118, UGT2B27P, RP11-690D19.1, AC010150.1, MRPS21P9, DEFB105A, OR1D3P, RP1-190J20.2, OR2AK2, RP11-583F24.3, KRTAP10-12, OR2W5, RP11-478C6.4, RP11-134E15.2, RPS2P41,
LCE1C, C22orf31, IGLV2-23, LYZL2, MTATP6P9, RP11-716D19.1, RP11-1281K21.1, RP5-1055C14.6, RP11-343H5.4, CKS1BP7, PRYP3, PDYN, C19orf81, NPM1P10, OR2T35, CFAP141, RPS24P8, RP11-521C20.1, SERPINA2, CTB-25J19.1, PRR23C, RP11-508N22.6, RPS27P15, GAPDHP51, RLN2,
AMMECR1LP1, CTC-422A18.1, IL22RA2, FEM1AP3, AC007969.5, CICP11, AC098824.6, MSMB, RP11-123C21.1, GKAP1, CHCHD4P4, TRIM60, GNGT2, NEURL3, RP11-662I13.1, FAM24A, RP3-405J10.5, SLC22A10, CYP2F1, SEMG2, RP11-549A6.1, WASHC2EP, RPSAP67, FGB, ABC7-42391500H16.4
